major depressive disorder
Caenorhabditis elegans, Alliance of Genome Resources disease annotations

A depressive disorder that is characterized by at least two weeks of loss of interest or pleasure in normally enjoyable activities or depressed mood along with additional cognitive or somatic impairments such as appetite or weight changes, sleep difficulties, psychomotor agitation or retardation, fatigue or loss of energy, diminished ability to think or concentrate, feelings of worthlessness or excessive guilt, and suicidality.

Identifier: DOID:1470
Synonyms: involutional depression; involutional melancholia; involutional paraphrenia; involutional paraphrenias; involutional psychoses; involutional psychosis
Parent terms: is a depressive disorder
Child terms with annotated genes: melancholic depression (5)
Evidence codes: IEA electronic annotation

Associated genes (74):
- jac-1 (Fibronectin type-III domain-containing protein;Juxtamembrane domain-associated catenin): implicated via orthology, IEA based on CTNND2 (Hsa)
- cyp-33C5 (CYtochrome P450 family): implicated via orthology, IEA based on CYP2D6 (Hsa)
- cyp-35A4 (CYtochrome P450 family): implicated via orthology, IEA based on CYP2D6 (Hsa)
- mod-5 (Transporter): implicated via orthology, IEA based on SLC6A4 (Hsa)
- cyp-34A1 (CYtochrome P450 family): implicated via orthology, IEA based on CYP2D6 (Hsa)
- cah-6 (Carbonic anhydrase): implicated via orthology, IEA based on Ca1 (Mmu)
- ser-4 (G-protein coupled receptors family 1 profile domain-containing protein): implicated via orthology, IEA based on HTR1B (Hsa)
- cyp-34A10 (CYtochrome P450 family): implicated via orthology, IEA based on CYP2D6 (Hsa)
- npr-6 (G-protein coupled receptors family 1 profile domain-containing protein): implicated via orthology, IEA based on NPY2R (Hsa)
- cyp-33A1 (CYtochrome P450 family): implicated via orthology, IEA based on CYP2D6 (Hsa)
- mig-10 (Abnormal cell migration protein 10): marker via orthology, IEA based on RAPH1 (Hsa)
- dach-1 (CYtochrome P450 family): implicated via orthology, IEA based on CYP2D6 (Hsa)
- daf-18 (Phosphatidylinositol 3,4,5-trisphosphate 3-phosphatase and dual-specificity protein phosphatase daf-18): marker via orthology, IEA based on PTEN (Hsa)
- cyp-35C1 (CYtochrome P450 family): implicated via orthology, IEA based on CYP2D6 (Hsa)
- cyp-33E1 (CYtochrome P450 family): implicated via orthology, IEA based on CYP2D6 (Hsa)
- dgk-3 (putative diacylglycerol kinase 3): marker via orthology, IEA based on DGKA (Hsa)
- cyp-35B1 (CYtochrome P450 family): implicated via orthology, IEA based on CYP2D6 (Hsa)
- cyp-33E2 (CYtochrome P450 family): implicated via orthology, IEA based on CYP2D6 (Hsa)
- cyp-33C8 (CYtochrome P450 family): implicated via orthology, IEA based on CYP2D6 (Hsa)
- C05C9.1 (BPI2 domain-containing protein): marker via orthology, IEA based on LBP (Hsa)
- ser-1 (G-protein coupled receptors family 1 profile domain-containing protein): implicated via orthology, IEA based on HTR2A (Hsa); IEA based on Htr2c (Rno)
- acr-8 (AcetylCholine Receptor): marker via orthology, IEA based on CHRNB3 (Hsa)
- cyp-35A2 (CYtochrome P450 family): implicated via orthology, IEA based on CYP2D6 (Hsa)
- cyp-14A3 (CYtochrome P450 family): implicated via orthology, IEA based on CYP2D6 (Hsa)
- cyp-33C4 (CYtochrome P450 family): implicated via orthology, IEA based on CYP2D6 (Hsa)
- cyp-35A5 (CYtochrome P450 family): implicated via orthology, IEA based on CYP2D6 (Hsa)
- cyp-35A1 (CYtochrome P450 family): implicated via orthology, IEA based on CYP2D6 (Hsa)
- cyp-36A1 (putative cytochrome P450 CYP36A1): implicated via orthology, IEA based on CYP2D6 (Hsa)
- cyp-14A2 (CYtochrome P450 family): implicated via orthology, IEA based on CYP2D6 (Hsa)
- psme-3 (Proteasome activator PA28 C-terminal domain-containing protein;Proteasome activator complex subunit 3): marker via orthology, IEA based on PSME1 (Hsa)
- cyp-35B3 (CYtochrome P450 family): implicated via orthology, IEA based on CYP2D6 (Hsa)
- gar-3 (Muscarinic acetylcholine receptor gar-3): marker via orthology, IEA based on CHRM2 (Hsa)
- tph-1 (Biopterin-dependent aromatic amino acid hydroxylase family profile domain-containing protein): implicated via orthology, IEA based on TPH2 (Hsa)
- lip-1 (Dual specificity protein phosphatase lip-1): marker via orthology, IEA based on DUSP1 (Hsa)
- cyp-34A6 (CYtochrome P450 family): implicated via orthology, IEA based on CYP2D6 (Hsa)
- cyp-33C11 (CYtochrome P450 family): implicated via orthology, IEA based on CYP2D6 (Hsa)
- fkh-7 (Fork-head domain-containing protein): implicated via orthology, IEA based on FOXP2 (Hsa)
- cho-1 (High-affinity choline transporter 1): marker via orthology, IEA based on SLC5A7 (Hsa)
- snn-1 (ATP-grasp domain-containing protein): marker via orthology, IEA based on SYN1 (Hsa)
- T19C3.5 (LBP/BPI/CETP family protein): marker via orthology, IEA based on LBP (Hsa)
- unc-63 (Acetylcholine receptor subunit alpha-type unc-63): marker via orthology, IEA based on CHRNB3 (Hsa)
- dpy-22 (Mediator of RNA polymerase II transcription subunit 12): implicated via orthology, IEA based on MED12 (Hsa)
- cyp-35B2 (CYtochrome P450 family): implicated via orthology, IEA based on CYP2D6 (Hsa)
- cyp-14A5 (CYtochrome P450 family): implicated via orthology, IEA based on CYP2D6 (Hsa)
- cyp-23A1 (CYtochrome P450 family): implicated via orthology, IEA based on CYP2D6 (Hsa)
- cyp-34A8 (CYtochrome P450 family): implicated via orthology, IEA based on CYP2D6 (Hsa)
- tent-5 (polynucleotide adenylyltransferase): marker via orthology, IEA based on TENT5A (Hsa)
- cyp-34A2 (CYtochrome P450 family): implicated via orthology, IEA based on CYP2D6 (Hsa)
- cmd-1 (Calmodulin;EF-hand domain-containing protein): marker via orthology, IEA based on CALM2 (Hsa)
- cyp-34A7 (CYtochrome P450 family): implicated via orthology, IEA based on CYP2D6 (Hsa)
- C55C3.1 (BPI2 domain-containing protein): marker via orthology, IEA based on LBP (Hsa)
- cyp-33D3 (CYtochrome P450 family): implicated via orthology, IEA based on CYP2D6 (Hsa)
- fkb-6 (peptidylprolyl isomerase): implicated via orthology, IEA based on FKBP5 (Hsa)
- F01G10.10 (BPI2 domain-containing protein): marker via orthology, IEA based on LBP (Hsa)
- cyp-34A9 (CYtochrome P450 family): implicated via orthology, IEA based on CYP2D6 (Hsa)
- cyp-33C6 (CYtochrome P450 family): implicated via orthology, IEA based on CYP2D6 (Hsa)
- cyp-33C1 (CYtochrome P450 family): implicated via orthology, IEA based on CYP2D6 (Hsa)
- cyp-34A5 (CYtochrome P450 family): implicated via orthology, IEA based on CYP2D6 (Hsa)
- cyp-35A3 (CYtochrome P450 family): implicated via orthology, IEA based on CYP2D6 (Hsa)
- cyp-33B1 (CYtochrome P450 family): implicated via orthology, IEA based on CYP2D6 (Hsa)
- unc-38 (Acetylcholine receptor subunit alpha-type unc-38): marker via orthology, IEA based on CHRNB3 (Hsa)
- C06E8.5 (Lipid-binding serum glycoprotein C-terminal domain-containing protein): marker via orthology, IEA based on LBP (Hsa)
- hsp-1 (Heat shock protein hsp-1): implicated via orthology, IEA based on HSPA1A (Hsa), HSPA1L (Hsa)
- cah-4 (Alpha-carbonic anhydrase domain-containing protein): implicated via orthology, IEA based on Ca1 (Mmu)
- cyp-33C2 (CYtochrome P450 family): implicated via orthology, IEA based on CYP2D6 (Hsa)
- nlr-1 (Neurexin like receptor 1): implicated via orthology, IEA based on CNTNAP2 (Hsa)
- arr-1 (Beta-arrestin arr-1): marker via orthology, IEA based on ARRB1 (Hsa)
- cyp-33C3 (CYtochrome P450 family): implicated via orthology, IEA based on CYP2D6 (Hsa)
- cyp-33C9 (CYtochrome P450 family): implicated via orthology, IEA based on CYP2D6 (Hsa)
- elt-1 (GATA-type domain-containing protein;Transcription factor elt-1): marker via orthology, IEA based on GATA1 (Hsa)
- cyp-33D1 (CYtochrome P450 family): implicated via orthology, IEA based on CYP2D6 (Hsa)
- cyp-35D1 (putative cytochrome P450 cyp-35D1): implicated via orthology, IEA based on CYP2D6 (Hsa)
- crtc-1 (CREB-regulated transcription coactivator 1 homolog): implicated via orthology, IEA based on Crtc1 (Mmu)
- cyp-33C7 (CYtochrome P450 family): implicated via orthology, IEA based on CYP2D6 (Hsa)

Further genes annotated to more specific terms (4):
- morc-1 (ATPase morc-1)
- trak-1 (HAP1 N-terminal domain-containing protein)
- unc-49 (Gamma-aminobutyric acid receptor subunit beta;Neur_chan_memb domain-containing protein;Neurotransmitter-gated ion-channel ligand-binding domain-containing protein;Neurotransmitter-gated ion-channel transmembrane domain-containing protein;uncharacterized protein)
- acy-2 (adenylate cyclase)
